Organism: Mus musculus
Source: UniBind robust binding sites
Method: ChIP-seq peaks with a well-placed motif match, within 1000 bases of a transcription start site; from most of the collection's experiments

Genes with a site, most supported first (619):
Lrrfip1 Sros1 Dph3 Oxnad1 Gm49095 Cd47 Gm20942 Gm26724 Gm31645 Anxa1 Ggta1 Dnajc10 Gm37979 Osbpl9 Gm42639 Depp1 Sh2b1 Gm36435 Arih1 Inpp4a Gm18800 Gm38062 Rgs18 Ptgs2os2 Gm37033
BC085271 ENSMUSG00000094131 Havcr2 Slc22a4 Tmem97 ENSMUSG00000064856 Wfdc17 Sos2 Ighv1-58 Tbce ENSMUSG00000085603 Cage1 Cast ENSMUSG00000113631 Gm48138 Gm33121 Zfp707 Cela1 Setd4 Tle4 Gm50425 4930447M23Rik Iftap Or4k51 Sirpd
Mbnl1 ENSMUSG00000104973 Zbtb5 Tfip11 Sumf1 Gm15856 C2cd5 Cebpg Gm44674 Gm45412 ENSMUSG00000087981 Mmp27 Gm17231 Gm48832 ENSMUSG00000101209 Rassf1 Ss18l2 Mrpl15 Ncoa2 Tmem70 Imp4 Vma22 Mgat4a Eif5b Txndc9
Gm5099 Gm23126 ENSMUSG00000102642 Cxcr1 Cnppd1 Retreg2 Gm50472 Gm8080 Serpinb3a Gm15391 Zranb3 R3hdm1 Nucks1 Nuak2 Rbbp5 6030442K20Rik Ptprc Dennd1b Gm37423 2810414N06Rik Gm15479 Ncf2 Rnasel C230024C17Rik Cenpl
Dars2 1700029M03Rik Atf6 ENSMUSG00000053925 Cfap126 Ndufs2 Cox20 ENSMUSG00000086350 Trp53bp2 ENSMUSG00000073482 Gm37800 Angel2 Gm37168 Gm22739 Pcmt1 Gm48728 Mtfr2 Tspyl1 Scml4 Gm47927 Ranbp2 D830039M14Rik Specc1l Itgb2 Tmem259
ENSMUSG00000095615 Tcf3 Gm4799 Polr3b ENSMUSG00000097309 Ric8b Gm17745 ENSMUSG00000112082 Gm34983 Ppp1r12a Nup107 Gm47009 Cs Rpl41 Rps26 Plek Rtn4 ENSMUSG00000085090 Ccng1 Med7 Rack1 Gm25296 Ifi47 Uqcrq Tnip1
Slc36a2 Nlrp3 Cops3 Tom1l2 Drc3 Dhrs7b Tmem11 Nlgn2 Tmem256 Mnt Evi2b Utp6 Gm48467 Pex12 Ccl3 ENSMUSG00000095969 Srsf1 Gm11508 Zfp652 Zfp652os Hoxb5os Kpnb1 Mrpl45 Gpr179 Cdc6
Rab5c Tmub2 Pecam1 Milr1 ENSMUSG00000086733 Btf3-ps13 Erln Ogfod3 Hexd Rhob Gm48606 Rrm2 ENSMUSG00000113745 ENSMUSG00000064489 Psma6 Ralgapa1 ENSMUSG00000046747 ENSMUSG00000092949 Gm22973 Wdr89 Sgpp1 Med6 Rbm25 Gm47748 Abcd4
Ighv1-47 Ighv8-4 Ighv8-6 ENSMUSG00000094075 ENSMUSG00000096150 Gm47813 ENSMUSG00000114057 H2ac15 H2bc15 ENSMUSG00000105580 H2bc22 H2ac22 ENSMUSG00000106281 ENSMUSG00000113440 H3c6 H1f2 Gm6093 Gm47916 Gcnt2 Ranbp9 Cks2 B4galt7 Smad5 ENSMUSG00000098328 ENSMUSG00000098614
ENSMUSG00000098732 Ctla2a Gm49391 Ptdss1 Mterf3 Gm28557 Zfp58 Mctp1 ENSMUSG00000114372 Atg10 ENSMUSG00000114055 Hmgcr Ankra2 Utp15 Gtf2h2 Erbin Adamts6 Emb Gm17509 1700074H08Rik Oxsm Gm47794 Gm47921 Arhgef3 Gm49616
Gm18811 Or4e2 Pabpn1 Gm8894 Dcaf11 ENSMUSG00000053588 Sorbs3 Gm49293 Nudt15 Gm30246 Gm49199 Fbxl3 ENSMUSG00000115356 Spag1 Angpt1 ENSMUSG00000097805 Gm23530 Deptor Cyrib Tmem71 Triobp Enthd1 Mcat Cimap1b Pfkm
Senp1 ENSMUSG00000097150 Atf1 Prr13 Hoxc5 Mir615 Gm18869 Ppm1f C730014E05Rik Atp13a3 ENSMUSG00000081404 Gm49733 B4galt4 Gm15591 4930542D17Rik Nsun3 Hspa13 Samsn1 Krtap13-24 Tiam1 A930006K02Rik Gm49626 Gm49625 Gm48978 1600002D24Rik
Tbp Psmb1 Traf7 Snord60 Rab26os Uqcc4 Gm49803 Ubash3a Pde9a Myo1f H2-Eb2 Msh5 Dhx16 H2-T24 ENSMUSG00000118642 Crisp1 Polh Xpo5 Ranbp3 Prkd3 Ppm1b Crem Cul2 Epc1 Gm50035
ENSMUSG00000089529 Ankhd1 Gm15336 Tcerg1 Gm33732 Txnl1 Wdr7 Nedd4l Cxxc1 4930445N18Rik Gm50416 Rab1b Snx32 Map3k11 Pcnx3 Otub1 Gm50345 Zfp91 Lpxn Gm44505 Vps13a ENSMUSG00000046388 Gda Smarca2 ENSMUSG00000117964
Frat2 ENSMUSG00000117848 Smndc1 ENSMUSG00000117768 ENSMUSG00000053117 Atp5f1c Kin Gm37520 Gm37437 Mllt10 Il1rn ENSMUSG00000083796 Snora17 Mrps2 Urm1 Lrsam1 Cntrl Rab14 Ptgs1 Arhgap15 ENSMUSG00000085357 Gm13616 Ptprj Dgkz Ttc17
2810002D19Rik Cstf3 Knl1 B2m Slc28a2b AU019990 Gm14128 Fam110a Bpifb4 Samhd1 Elmo2 Gm11475 ENSMUSG00000087684 Zbp1 Gnas Il2 Gmps ENSMUSG00000103620 Ift80 Smc4 Map9 Flad1 Shc1 Lce6a Prune1
Ensa Aph1a ENSMUSG00000093507 ENSMUSG00000087610 Gm15471 ENSMUSG00000074344 Cd53 Gm29151 ENSMUSG00000104530 Ppp3ca 4930519L02Rik Selenof Hs2st1 Cdh17 C9orf72 ENSMUSG00000084828 Dcaf12 1700055D18Rik Snx30 Mir31 Caap1 Pgm1 Tmem61 Btf3l4 Stil
Nsun4 1700012C08Rik Nfyc Cap1 ENSMUSG00000080929 Mycbp Pef1 Arid1a ENSMUSG00000084807 H6pd Mterf1b Crot ENSMUSG00000099209 Gm37153 Gm29254 Gm42660 Srpk2 Hycc1 Abcf2 Gm43386 Slc4a1ap Supt7l Mrpl33 ENSMUSG00000029089 Sepsecs
ENSMUSG00000106768 Tmem33 Gm40314 Srd5a3 Gm34648 Gm24524 Cxcl2 Cxcl9 Gm33370 Gm33100 Spp1 Gm42793 Dao Diablo Mir7647 Gm42651 Asl Gm43186 ENSMUSG00000029720 Fbxo24 Lrch4 Zkscan1 Zfand2a Zkscan5 Slc7a1
ENSMUSG00000087647 B3glct ENSMUSG00000097321 Tfec Gm42852 Impdh1 Zc3hc1 Tbxas1 Trbv17 Hibadh Gm31520 E230016M11Rik Chmp3 ENSMUSG00000107406 Figla ENSMUSG00000108574 Gm26982 Wnk1 Ing4 Gm44597 ENSMUSG00000056771 Gm44000 2310001H17Rik Clec12a Olr1
Gm19434 Atf7ip Gm44140 H2aj ENSMUSG00000105415 Pik3c2g Pyroxd1 Cmas Ipo8 2610017A05Rik Myadm Gm15931 Kmt5c Zfp667 Clptm1 Apoc2 Zfp574 Gm44684 Psmc4 Gmfg Samd4b Zfp260 Garre1 Zfp715 Cd33
Zfp719 Vrk3 Zfp473 Pnkp Pih1d1 Aldh16a1 Nomo1 Gtf2h1 Hps5 Gm45737 Mrgpra9 Gm36633 1700011C11Rik AU020206 Det1 ENSMUSG00000108791 Gm44751 Hikeshi Tenm4 Stard10 Trim6 Trim12a Gm15133 Smpd1 Eif3f
Tmem41b Zfp143 Gm45614 Coq7 Maz Mylpf Tbc1d10b 9430038I01Rik Echs1 Naxd 2610005L07Rik Nek3 Ap3m2 ENSMUSG00000054822 Golga7 Fnta ENSMUSG00000109961 Tti2 Snord13 Hmgb2 Psd3 Babam1 Ushbp1 Fcho1 Calr
ENSMUSG00000087685 Gm45504 Mt1 Psme3ip1 Rspry1 Gm31518 Pkd1l2 Gm10722 Alkbh8 Cwf19l2 Casp4 Bkgd Zfp317 ENSMUSG00000097439 Zfp809 Anln Vps11 Alg9 Btg4 Pkm Myo9a Senp8 ENSMUSG00000104953 Pclaf 5730403I07Rik
Slc17a5 Zfp949 Armc8 Atp2c1 Dcaf1 Cdc25a Ubp1 Ccr1l1 Ccr2 Atp6ap2 Gpr34 Uba1 Cfp Elk1 Xlr3b Diaph2 Rpl36a Huwe1 Gm15232

Transcription factor: Hoxa9 (homeobox A9)
